Transcription factor: ZNF362 (zinc finger protein 362)
Species: Homo sapiens
Database: ChEA3 tissue library, endocrine glands
Content: genes co-expressed with the factor in samples of this tissue

Co-expressed genes (300):
KARS1P3, AC006499.6, OR4L1, MTND2P31, SERPINB13, CYP4F30P, UGT1A4, KIRREL2, RP5-1121H13.1, CDKL4, THEMIS, TREX1, RP11-577H5.5, CCDC15, ASMT, NAT16, CHAD, CASK, RP11-713H12.1, LSM6, CSMD1, ATRIP, CNOT11, ZNF699, MTCO1P11,
CAPN12, PPIL4, RP11-452N17.1, GP5, SRPK3, KRT26, RP11-343C2.9, TRAPPC4, RPL7AP14, MED14, RP4-775C13.1, ELMOD1, TP53AIP1, RASGRP4, C11orf98, BNIPL, RPL21P18, TBP, NCDN, KARS1, PMP2, SLC6A14, CTD-3088G3.8, AKR1B10, CTB-50L17.14,
KBTBD2, BRICD5, COMMD1, EEF1AKMT3, VNN2, ACAA2, RP5-1063M23.3, UPK3BL1, RRAS, CTD-2206N4.4, CEACAM5, ASAH2B, HNRNPA1P3, CRABP2, EFNA1, RND1, HOATZ, AC005154.7, RP11-730A19.5, AC012454.4, MVB12A, SLC35A5, AP006285.1, AP006285.2, BPIFB1,
CEP44, WIZ, LRRC36, PDCD6IPP2, ZNF835, CYC1, RP11-302B13.5, VDAC2, AC016582.2, AGBL3, COG8, CCDC171, SEC61G, ZNF561, MLST8, RP11-613M5.2, LPCAT3, PCDHGA6, PSMF1, RP11-1348G14.1, ATRAID, GTPBP8, VIPR2, PIP5KL1, FGD5P1,
ANKDD1A, TMEM105, CEBPA, PGA3, COX17, FBXL8, AC022210.2, KLF2P4, PRORSD1P, PIH1D2, RPL21P13, DAND5, SMAD5, AL645728.1, TMEM106A, NEK10, TCAF2, ZNF577, CROCCP2, OLAH, PEX2, SKA1, RPS3AP46, HNRNPUL1, RP11-291L19.1,
SCN2B, ADRA1A, ZNF85, LGALS3BP, SOX13, RP11-402K9.1, ZFP64, WARS2, LDLRAD2, NOP2, NXNL2, SRC, ZNF90P3, ADH7, IRAK4, CRYM, CCNI2, C19orf25, THAP6, TMEM91, NEXN, DDX19A, FCHO1, NBR2, DCUN1D2,
KRABD5, RNF141, SLC2A6, PSG5, SLC22A11, SEZ6, MX2, A2ML1, AC005251.3, POMP, ST20, PPP3CA, GUSBP1, AC009967.3, LRRC10, CEP20, HSD17B1, ELP3, AC090498.1, GPR161, TMEM117, RGS11, FGD5, NIBAN3, KBTBD12,
DGCR5, TMC2, RP11-407P2.1, PPP1R13B, UBAP1, ALG9, TBR1, CCDC146, TTC19, DHX30, GART, MFN1, P3H4, MGRN1, TMEM134, ZNF528, WDR3, CDH12, PLBD1, RIC8B, PNO1, TBC1D10B, CEP68, TMEM143, RHOXF2B,
PNPLA1, EIF5AP2, PIP5K1B, GCAT, BEST1, TBX4, ZNF558, SNRPB, AMER2, MTND4LP30, FABP2, PTPN2, RPL21P7, EIF3E, PIGR, NIP7, NOVA2, ABCC6, RPS6P20, PKD1L2, TCTN2, POP4, TMEM266, LRRC37A5P, ARRB1,
MS4A2, ST18, ZNF707, EIF2S1, WARS1, WDR31, ETAA1, CCDC170, MTND6P4, RP11-267J23.1, FPR2, PPIAP21, TOP1, FRMPD3, IL15, POMK, ZNF254, TTC7B, ZNF208, CXCR2, GHR, SFXN5, RRP7BP, ZMAT2, KCNK6,
LRRN4CL, RP11-2I17.1, CDH17, CLPX, CCDC51, SNX15, ZNF780B, CNR2, RP11-483G21.3, C16orf54, SNRPG, TRPM4, PDE3B, PDILT, ZNF333, KIN, CDH3, B3GALT1, ATP1A4, MTATP6P2, ODAD3, ELP1, UBE2Q2P1, PDE6B, RHBDF2,
CLCN2, GNAQ, APBA3, PRMT8, ANKRD44, ABHD18, PLPP2, RRP1, CCDC30, G2E3, LARP4, FKBP3, ZNF549, NEFH, MIOX, AMN1, XRRA1, KIF18A, GTF2H2B, POLR2J3, MCPH1, DCD, COX5A, AC004953.1, OGG1
